Transcription factor: PGR (progesterone receptor)
Species: Homo sapiens
Database: TransmiR v3, ChIP-seq

Level 1: binding at a predicted promoter (430):
hsa-let-7a-3, hsa-let-7b, hsa-let-7c, hsa-mir-101-1, hsa-mir-10392, hsa-mir-10393, hsa-mir-10394, hsa-mir-10395, hsa-mir-10396a, hsa-mir-10396b, hsa-mir-10397, hsa-mir-10399, hsa-mir-10401, hsa-mir-10a, hsa-mir-11401, hsa-mir-1179, hsa-mir-1184-1, hsa-mir-1185-1, hsa-mir-1185-2, hsa-mir-12117, hsa-mir-12119, hsa-mir-12121, hsa-mir-12122, hsa-mir-12125, hsa-mir-12127,
hsa-mir-12128, hsa-mir-12130, hsa-mir-12133, hsa-mir-12135, hsa-mir-12136, hsa-mir-1225, hsa-mir-1228, hsa-mir-1234, hsa-mir-1237, hsa-mir-1238, hsa-mir-1243, hsa-mir-1244-3, hsa-mir-1251, hsa-mir-1258, hsa-mir-125b-2, hsa-mir-1261, hsa-mir-1270, hsa-mir-1284, hsa-mir-1288, hsa-mir-129-2, hsa-mir-1293, hsa-mir-1301, hsa-mir-1302-10, hsa-mir-1302-2, hsa-mir-1302-3,
hsa-mir-1302-7, hsa-mir-1302-9, hsa-mir-1305, hsa-mir-130b, hsa-mir-135a-2, hsa-mir-135b, hsa-mir-1469, hsa-mir-146b, hsa-mir-151a, hsa-mir-153-2, hsa-mir-1538, hsa-mir-15a, hsa-mir-16-1, hsa-mir-181a-1, hsa-mir-181b-1, hsa-mir-181c, hsa-mir-181d, hsa-mir-1825, hsa-mir-184, hsa-mir-1843, hsa-mir-185, hsa-mir-1908, hsa-mir-190b, hsa-mir-1910, hsa-mir-193a,
hsa-mir-197, hsa-mir-200a, hsa-mir-200b, hsa-mir-203b, hsa-mir-2114, hsa-mir-219a-1, hsa-mir-219a-2, hsa-mir-219b, hsa-mir-2276, hsa-mir-23a, hsa-mir-23b, hsa-mir-24-1, hsa-mir-24-2, hsa-mir-2467, hsa-mir-2681, hsa-mir-26a-1, hsa-mir-26b, hsa-mir-27a, hsa-mir-27b, hsa-mir-28, hsa-mir-29a, hsa-mir-29b-1, hsa-mir-29b-2, hsa-mir-29c, hsa-mir-301b,
hsa-mir-3059, hsa-mir-3074, hsa-mir-3085, hsa-mir-3124, hsa-mir-3134, hsa-mir-3135b, hsa-mir-3137, hsa-mir-3143, hsa-mir-3145, hsa-mir-3150b, hsa-mir-3155b, hsa-mir-3159, hsa-mir-3164, hsa-mir-3174, hsa-mir-3176, hsa-mir-3178, hsa-mir-3180-1, hsa-mir-3180-2, hsa-mir-3180-3, hsa-mir-3180-4, hsa-mir-3180-5, hsa-mir-3183, hsa-mir-3188, hsa-mir-3189, hsa-mir-3193,
hsa-mir-3194, hsa-mir-3197, hsa-mir-3199-1, hsa-mir-32, hsa-mir-3202-1, hsa-mir-3202-2, hsa-mir-320b-1, hsa-mir-320c-1, hsa-mir-320e, hsa-mir-326, hsa-mir-335, hsa-mir-339, hsa-mir-33b, hsa-mir-342, hsa-mir-345, hsa-mir-3605, hsa-mir-3609, hsa-mir-3613, hsa-mir-3619, hsa-mir-3621, hsa-mir-3622b, hsa-mir-3648-1, hsa-mir-3648-2, hsa-mir-3649, hsa-mir-3650,
hsa-mir-365b, hsa-mir-3661, hsa-mir-3671, hsa-mir-3675, hsa-mir-3678, hsa-mir-3714, hsa-mir-378a, hsa-mir-378h, hsa-mir-381, hsa-mir-3913-1, hsa-mir-3913-2, hsa-mir-3914-1, hsa-mir-3914-2, hsa-mir-3919, hsa-mir-3921, hsa-mir-3926-1, hsa-mir-3927, hsa-mir-3929, hsa-mir-3936, hsa-mir-3944, hsa-mir-4256, hsa-mir-4258, hsa-mir-4259, hsa-mir-4260, hsa-mir-4269,
hsa-mir-4270, hsa-mir-4287, hsa-mir-4289, hsa-mir-429, hsa-mir-4290, hsa-mir-4292, hsa-mir-4296, hsa-mir-4298, hsa-mir-4304, hsa-mir-4308, hsa-mir-4321, hsa-mir-4322, hsa-mir-4328, hsa-mir-4423, hsa-mir-4429, hsa-mir-4436a, hsa-mir-4439, hsa-mir-4440, hsa-mir-4441, hsa-mir-4442, hsa-mir-4464, hsa-mir-4465, hsa-mir-4469, hsa-mir-4472-2, hsa-mir-4477a,
hsa-mir-4486, hsa-mir-4491, hsa-mir-4492, hsa-mir-4495, hsa-mir-4496, hsa-mir-4505, hsa-mir-4513, hsa-mir-4514, hsa-mir-4519, hsa-mir-4520-2, hsa-mir-4521, hsa-mir-4522, hsa-mir-4526, hsa-mir-4529, hsa-mir-4530, hsa-mir-4634, hsa-mir-4638, hsa-mir-4640, hsa-mir-4645, hsa-mir-4654, hsa-mir-4660, hsa-mir-4661, hsa-mir-4667, hsa-mir-4669, hsa-mir-4672,
hsa-mir-4673, hsa-mir-4674, hsa-mir-4678, hsa-mir-4683, hsa-mir-4696, hsa-mir-4699, hsa-mir-4701, hsa-mir-4705, hsa-mir-4708, hsa-mir-4710, hsa-mir-4712, hsa-mir-4713, hsa-mir-4715, hsa-mir-4724, hsa-mir-4725, hsa-mir-4726, hsa-mir-4728, hsa-mir-4734, hsa-mir-4737, hsa-mir-4739, hsa-mir-4740, hsa-mir-4742, hsa-mir-4746, hsa-mir-4754, hsa-mir-4757,
hsa-mir-4761, hsa-mir-4763, hsa-mir-4776-1, hsa-mir-4785, hsa-mir-4793, hsa-mir-4795, hsa-mir-4796, hsa-mir-4799, hsa-mir-4802, hsa-mir-486-1, hsa-mir-486-2, hsa-mir-487b, hsa-mir-489, hsa-mir-4999, hsa-mir-5003, hsa-mir-5004, hsa-mir-5087, hsa-mir-5093, hsa-mir-517c, hsa-mir-5188, hsa-mir-5189, hsa-mir-518a-2, hsa-mir-518b, hsa-mir-518f, hsa-mir-5190,
hsa-mir-5194, hsa-mir-5197, hsa-mir-519a-1, hsa-mir-520b, hsa-mir-520c, hsa-mir-520h, hsa-mir-521-1, hsa-mir-522, hsa-mir-526a-1, hsa-mir-539, hsa-mir-544a, hsa-mir-548ag-1, hsa-mir-548ap, hsa-mir-548ay, hsa-mir-548f-3, hsa-mir-548j, hsa-mir-548o, hsa-mir-548u, hsa-mir-548v, hsa-mir-548z, hsa-mir-550a-3, hsa-mir-550b-1, hsa-mir-550b-2, hsa-mir-556, hsa-mir-557,
hsa-mir-5571, hsa-mir-5580, hsa-mir-5583-1, hsa-mir-5584, hsa-mir-5587, hsa-mir-559, hsa-mir-563, hsa-mir-568, hsa-mir-5684, hsa-mir-5690, hsa-mir-5693, hsa-mir-5694, hsa-mir-5696, hsa-mir-5699, hsa-mir-5700, hsa-mir-5701-1, hsa-mir-5703, hsa-mir-5707, hsa-mir-572, hsa-mir-574, hsa-mir-5787, hsa-mir-587, hsa-mir-595, hsa-mir-603, hsa-mir-605,
hsa-mir-607, hsa-mir-6073, hsa-mir-6076, hsa-mir-6081, hsa-mir-6089-1, hsa-mir-6090, hsa-mir-6124, hsa-mir-6129, hsa-mir-6131, hsa-mir-617, hsa-mir-618, hsa-mir-619, hsa-mir-620, hsa-mir-621, hsa-mir-629, hsa-mir-632, hsa-mir-634, hsa-mir-639, hsa-mir-646, hsa-mir-649, hsa-mir-651, hsa-mir-6510, hsa-mir-6511a-2, hsa-mir-6513, hsa-mir-6529,
hsa-mir-653, hsa-mir-655, hsa-mir-659, hsa-mir-661, hsa-mir-670, hsa-mir-671, hsa-mir-6716, hsa-mir-6721, hsa-mir-6724-1, hsa-mir-6724-2, hsa-mir-6724-3, hsa-mir-6724-4, hsa-mir-6726, hsa-mir-6730, hsa-mir-6734, hsa-mir-6736, hsa-mir-6737, hsa-mir-6738, hsa-mir-6744, hsa-mir-6745, hsa-mir-6754, hsa-mir-6764, hsa-mir-6770-2, hsa-mir-6775, hsa-mir-6777,
hsa-mir-6784, hsa-mir-6787, hsa-mir-6796, hsa-mir-6809, hsa-mir-6813, hsa-mir-6815, hsa-mir-6821, hsa-mir-6829, hsa-mir-6842, hsa-mir-6843, hsa-mir-6846, hsa-mir-6859-2, hsa-mir-6861, hsa-mir-6863, hsa-mir-6867, hsa-mir-6871, hsa-mir-6872, hsa-mir-6880, hsa-mir-6887, hsa-mir-7-2, hsa-mir-711, hsa-mir-7112, hsa-mir-7152, hsa-mir-7155, hsa-mir-7161,
hsa-mir-760, hsa-mir-7703, hsa-mir-7706, hsa-mir-7845, hsa-mir-7847, hsa-mir-7850, hsa-mir-7852, hsa-mir-7853, hsa-mir-7855, hsa-mir-8057, hsa-mir-8059, hsa-mir-8070, hsa-mir-8076, hsa-mir-8078, hsa-mir-8082, hsa-mir-8085, hsa-mir-8087, hsa-mir-8089, hsa-mir-887, hsa-mir-889, hsa-mir-9-3, hsa-mir-92b, hsa-mir-944, hsa-mir-9851, hsa-mir-9898,
hsa-mir-9899, hsa-mir-9902-1, hsa-mir-9902-2, hsa-mir-9903, hsa-mir-99a

Level 2: binding at a promoter supported by high-throughput data (483):
hsa-let-7a-1, hsa-let-7d, hsa-let-7e, hsa-let-7f-1, hsa-let-7g, hsa-let-7i, hsa-mir-1-2, hsa-mir-101-2, hsa-mir-103a-1, hsa-mir-103a-2, hsa-mir-106b, hsa-mir-107, hsa-mir-1180, hsa-mir-1181, hsa-mir-1183, hsa-mir-1226, hsa-mir-1227, hsa-mir-1236, hsa-mir-1244-1, hsa-mir-1248, hsa-mir-1254-1, hsa-mir-1255a, hsa-mir-1255b-2, hsa-mir-1256, hsa-mir-125a,
hsa-mir-1268b, hsa-mir-1273a, hsa-mir-1273c, hsa-mir-1273d, hsa-mir-1276, hsa-mir-1278, hsa-mir-128-1, hsa-mir-1281, hsa-mir-1282, hsa-mir-1285-1, hsa-mir-1289-1, hsa-mir-1290, hsa-mir-1291, hsa-mir-1292, hsa-mir-1294, hsa-mir-1296, hsa-mir-1302-4, hsa-mir-1303, hsa-mir-1304, hsa-mir-1306, hsa-mir-1307, hsa-mir-130a, hsa-mir-1322, hsa-mir-133a-1, hsa-mir-1343,
hsa-mir-143, hsa-mir-145, hsa-mir-148a, hsa-mir-148b, hsa-mir-1537, hsa-mir-1539, hsa-mir-186, hsa-mir-1909, hsa-mir-191, hsa-mir-1913, hsa-mir-1914, hsa-mir-198, hsa-mir-199a-2, hsa-mir-203a, hsa-mir-21, hsa-mir-2116, hsa-mir-2117, hsa-mir-214, hsa-mir-22, hsa-mir-2277, hsa-mir-2278, hsa-mir-2355, hsa-mir-25, hsa-mir-26a-2, hsa-mir-2909,
hsa-mir-301a, hsa-mir-3064, hsa-mir-30a, hsa-mir-30b, hsa-mir-30c-1, hsa-mir-30c-2, hsa-mir-30d, hsa-mir-30e, hsa-mir-3115, hsa-mir-3121, hsa-mir-3122, hsa-mir-3126, hsa-mir-3127, hsa-mir-3128, hsa-mir-3130-2, hsa-mir-3133, hsa-mir-3136, hsa-mir-3138, hsa-mir-3139, hsa-mir-3140, hsa-mir-3146, hsa-mir-3150a, hsa-mir-3153, hsa-mir-3155a, hsa-mir-3157,
hsa-mir-3160-1, hsa-mir-3162, hsa-mir-3163, hsa-mir-3165, hsa-mir-3173, hsa-mir-3177, hsa-mir-3179-1, hsa-mir-3179-4, hsa-mir-3181, hsa-mir-3184, hsa-mir-3192, hsa-mir-3198-2, hsa-mir-3199-2, hsa-mir-320a, hsa-mir-320b-2, hsa-mir-324, hsa-mir-33a, hsa-mir-340, hsa-mir-3607, hsa-mir-3610, hsa-mir-3611, hsa-mir-3614, hsa-mir-3615, hsa-mir-3618, hsa-mir-3620,
hsa-mir-3651, hsa-mir-3652, hsa-mir-3654, hsa-mir-3655, hsa-mir-3656, hsa-mir-3658, hsa-mir-3662, hsa-mir-3677, hsa-mir-3680-1, hsa-mir-3680-2, hsa-mir-3684, hsa-mir-3688-2, hsa-mir-3691, hsa-mir-3692, hsa-mir-375, hsa-mir-378d-2, hsa-mir-3909, hsa-mir-3912, hsa-mir-3916, hsa-mir-3917, hsa-mir-3939, hsa-mir-3940, hsa-mir-3941, hsa-mir-3942, hsa-mir-423,
hsa-mir-425, hsa-mir-4263, hsa-mir-4285, hsa-mir-4295, hsa-mir-4306, hsa-mir-4307, hsa-mir-4315-1, hsa-mir-4315-2, hsa-mir-4422, hsa-mir-4424, hsa-mir-4434, hsa-mir-4438, hsa-mir-4444-1, hsa-mir-4448, hsa-mir-4449, hsa-mir-4451, hsa-mir-4452, hsa-mir-4453, hsa-mir-4457, hsa-mir-4458, hsa-mir-4459, hsa-mir-4461, hsa-mir-4467, hsa-mir-4470, hsa-mir-4482,
hsa-mir-4485, hsa-mir-4498, hsa-mir-4504, hsa-mir-4506, hsa-mir-4511, hsa-mir-4512, hsa-mir-4515, hsa-mir-4517, hsa-mir-4523, hsa-mir-4524a, hsa-mir-454, hsa-mir-4633, hsa-mir-4639, hsa-mir-4642, hsa-mir-4644, hsa-mir-4646, hsa-mir-4647, hsa-mir-4651, hsa-mir-4653, hsa-mir-4657, hsa-mir-4658, hsa-mir-4659a, hsa-mir-4663, hsa-mir-4665, hsa-mir-4666a,
hsa-mir-4668, hsa-mir-4677, hsa-mir-4680, hsa-mir-4685, hsa-mir-4687, hsa-mir-4690, hsa-mir-4695, hsa-mir-4706, hsa-mir-4707, hsa-mir-4709, hsa-mir-4720, hsa-mir-4721, hsa-mir-4723, hsa-mir-4727, hsa-mir-4729, hsa-mir-4730, hsa-mir-4731, hsa-mir-4738, hsa-mir-4741, hsa-mir-4744, hsa-mir-4745, hsa-mir-4748, hsa-mir-4749, hsa-mir-4750, hsa-mir-4751,
hsa-mir-4753, hsa-mir-4755, hsa-mir-4756, hsa-mir-4760, hsa-mir-4762, hsa-mir-4764, hsa-mir-4771-2, hsa-mir-4774, hsa-mir-4775, hsa-mir-4777, hsa-mir-4779, hsa-mir-4781, hsa-mir-4782, hsa-mir-4784, hsa-mir-4786, hsa-mir-4789, hsa-mir-4797, hsa-mir-4800, hsa-mir-4804, hsa-mir-484, hsa-mir-491, hsa-mir-499a, hsa-mir-5000, hsa-mir-5001, hsa-mir-5006,
hsa-mir-5009, hsa-mir-5047, hsa-mir-5088, hsa-mir-5089, hsa-mir-5090, hsa-mir-5091, hsa-mir-5094, hsa-mir-5187, hsa-mir-544b, hsa-mir-548a-3, hsa-mir-548aa-2, hsa-mir-548ac, hsa-mir-548al, hsa-mir-548am, hsa-mir-548ar, hsa-mir-548aw, hsa-mir-548bb, hsa-mir-548d-1, hsa-mir-548e, hsa-mir-548k, hsa-mir-548l, hsa-mir-548o-2, hsa-mir-548s, hsa-mir-550a-1, hsa-mir-550a-2,
hsa-mir-553, hsa-mir-554, hsa-mir-555, hsa-mir-558, hsa-mir-5582, hsa-mir-5585, hsa-mir-561, hsa-mir-562, hsa-mir-564, hsa-mir-5687, hsa-mir-569, hsa-mir-5692b, hsa-mir-5695, hsa-mir-5697, hsa-mir-5702, hsa-mir-5706, hsa-mir-571, hsa-mir-576, hsa-mir-579, hsa-mir-580, hsa-mir-581, hsa-mir-582, hsa-mir-583, hsa-mir-586, hsa-mir-588,
hsa-mir-589, hsa-mir-590, hsa-mir-591, hsa-mir-593, hsa-mir-597, hsa-mir-6070, hsa-mir-6079, hsa-mir-609, hsa-mir-611, hsa-mir-612, hsa-mir-6125, hsa-mir-613, hsa-mir-614, hsa-mir-615, hsa-mir-616, hsa-mir-623, hsa-mir-624, hsa-mir-625, hsa-mir-626, hsa-mir-628, hsa-mir-630, hsa-mir-635, hsa-mir-636, hsa-mir-638, hsa-mir-640,
hsa-mir-641, hsa-mir-642a, hsa-mir-643, hsa-mir-644a, hsa-mir-647, hsa-mir-648, hsa-mir-6501, hsa-mir-6502, hsa-mir-6505, hsa-mir-6506, hsa-mir-6508, hsa-mir-6509, hsa-mir-6511a-1, hsa-mir-6511b-1, hsa-mir-6511b-2, hsa-mir-6512, hsa-mir-6514, hsa-mir-6515, hsa-mir-6516, hsa-mir-658, hsa-mir-664a, hsa-mir-664b, hsa-mir-6719, hsa-mir-6728, hsa-mir-6729,
hsa-mir-6732, hsa-mir-6733, hsa-mir-6735, hsa-mir-6739, hsa-mir-6740, hsa-mir-6741, hsa-mir-6742, hsa-mir-6743, hsa-mir-6747, hsa-mir-6749, hsa-mir-6750, hsa-mir-6751, hsa-mir-6752, hsa-mir-6755, hsa-mir-6757, hsa-mir-6758, hsa-mir-6759, hsa-mir-6761, hsa-mir-6762, hsa-mir-6766, hsa-mir-6767, hsa-mir-6769a, hsa-mir-6770-1, hsa-mir-6770-3, hsa-mir-6773,
hsa-mir-6774, hsa-mir-6776, hsa-mir-6778, hsa-mir-6779, hsa-mir-6780a, hsa-mir-6780b, hsa-mir-6785, hsa-mir-6786, hsa-mir-6789, hsa-mir-6790, hsa-mir-6791, hsa-mir-6793, hsa-mir-6797, hsa-mir-6798, hsa-mir-6799, hsa-mir-6800, hsa-mir-6801, hsa-mir-6802, hsa-mir-6803, hsa-mir-6804, hsa-mir-6805, hsa-mir-6806, hsa-mir-6807, hsa-mir-6810, hsa-mir-6816,
hsa-mir-6817, hsa-mir-6818, hsa-mir-6819, hsa-mir-6823, hsa-mir-6824, hsa-mir-6825, hsa-mir-6827, hsa-mir-6830, hsa-mir-6831, hsa-mir-6832, hsa-mir-6833, hsa-mir-6834, hsa-mir-6838, hsa-mir-6840, hsa-mir-6844, hsa-mir-6847, hsa-mir-6848, hsa-mir-6849, hsa-mir-6850, hsa-mir-6851, hsa-mir-6852, hsa-mir-6853, hsa-mir-6854, hsa-mir-6855, hsa-mir-6856,
hsa-mir-6857, hsa-mir-6859-1, hsa-mir-6859-3, hsa-mir-6862-1, hsa-mir-6862-2, hsa-mir-6864, hsa-mir-6865, hsa-mir-6866, hsa-mir-6873, hsa-mir-6874, hsa-mir-6875, hsa-mir-6877, hsa-mir-6878, hsa-mir-6879, hsa-mir-6883, hsa-mir-6884, hsa-mir-6885, hsa-mir-6886, hsa-mir-6889, hsa-mir-6890, hsa-mir-6891, hsa-mir-6892, hsa-mir-6893, hsa-mir-6894, hsa-mir-6895,
hsa-mir-7-1, hsa-mir-7106, hsa-mir-7109, hsa-mir-7110, hsa-mir-7111, hsa-mir-761, hsa-mir-762, hsa-mir-769, hsa-mir-7705, hsa-mir-7851, hsa-mir-7856, hsa-mir-7973-2, hsa-mir-7974, hsa-mir-7976, hsa-mir-8055, hsa-mir-8066, hsa-mir-8072, hsa-mir-8073, hsa-mir-8075, hsa-mir-8077, hsa-mir-8086, hsa-mir-877, hsa-mir-921, hsa-mir-922, hsa-mir-93,
hsa-mir-933, hsa-mir-934, hsa-mir-937, hsa-mir-939, hsa-mir-940, hsa-mir-943, hsa-mir-95, hsa-mir-99b
